Disease: inflammatory bowel disease 1
Species: Homo sapiens
Database: Alliance of Genome Resources disease annotations
Description: An inflammatory bowel disease that has material basis in mutations in the NOD2 gene on chromosome 16q12.1.
Identifier: DOID:0110892
Synonyms: IBD1
Parent terms: is a monogenic disease; is a inflammatory bowel disease
Evidence codes: IEA electronic annotation

Associated genes (1):
- NOD2 (nucleotide binding oligomerization domain containing 2): implicated via orthology, IEA based on Nod2 (Mmu)
